GO term: oxidoreductase activity, acting on the CH-NH2 group of donors, NAD or NADP as acceptor
Species: Mus musculus
Database: Gene Ontology annotations
Description: Catalysis of an oxidation-reduction (redox) reaction in which a CH-NH2 group acts as a hydrogen or electron donor and reduces NAD+ or NADP.
Identifier: GO:0016639
Parent terms: is a oxidoreductase activity, acting on the CH-NH2 group of donors
Child terms with annotated genes: amino-acid dehydrogenase [NAD(P)+] activity (2)
Aspect: molecular function
Evidence codes: IEA electronic annotation

Genes annotated directly (1):
- Glud1 (glutamate dehydrogenase 1): enables, IEA

Further genes annotated to more specific terms (1):
Aspdh
